abnormal ear position
Mus musculus, Mouse Genome Informatics, Mammalian Phenotype annotations of single-gene genotypes

anomaly in the space between or the placement of the outer ears

Identifier: MP:0000023
Synonyms: abnormal ear distance/ position; abnormal pinna position; abnormal pinnae position; abnormal position of pinna
Parent terms: is a abnormal outer ear morphology
Child terms with annotated genes: prominent ears (2); lowered ear position (29); otic hypertelorism (2); abnormal ear rotation (2)

Genes whose perturbation gives this phenotype (14):
- Kat6b (K(lysine) acetyltransferase 6B): Kat6b<Gt(pKC199)1Pgr>/Kat6b<Gt(pKC199)1Pgr> PMID:10821753
- Htt (huntingtin): Htt<tm1Mem>/Htt<tm7Mem> PMID:9398841
- Mut607: Mut607/Mut607<+>
- crf3: crf3/crf3 PMID:12955145
- Zic3 (zinc finger protein of the cerebellum 3): Zic3<tm1Jwb>/Zic3<tm1Jwb> PMID:17127413; Zic3<tm1Jwb>/Y PMID:17127413
- Hmx1 (H6 homeobox 1): Hmx1<dmbo>/Hmx1<dmbo> PMID:16024820; Hmx1<mpe>/Hmx1<mpe> PMID:19379485
- Fgfr1 (fibroblast growth factor receptor 1): Fgfr1<Eask>/Fgfr1<+>
- Kras (Kras proto-oncogene, GTPase): Kras<tm4.1Bbd>/Kras<tm4.1Bbd> PMID:25359213
- Tbx15 (T-box 15): Tbx15<tm1Akis>/Tbx15<tm1Akis> PMID:15652702; Tbx15<de-H>/Tbx15<de-H> PMID:15728667
- Chrd (chordin): Chrd<tm1Emdr>/Chrd<tm1Emdr> PMID:12810603; Chrd<tm1Emdr>/Chrd<tm1Emdr> PMID:19247433
- malf: malf/malf
- Lrba (LPS-responsive beige-like anchor): Lrba<em1(IMPC)Wtsi>/Lrba<em1(IMPC)Wtsi>
- Cdh23 (cadherin related 23 (otocadherin)): Cdh23<v-df>/Cdh23<v-df>
- Gli3 (GLI-Kruppel family member GLI3): Gli3<Xt-J>/Gli3<Xt-J> PMID:8387379

Further genes annotated to more specific terms (28):
- b2b2153.2Clo
- b2b2153Clo
- b2b2696.2Clo
- b2b2738Clo
- b2b2815Clo
- b2b2966Clo
- Bmp5 (bone morphogenetic protein 5)
- Cisd2 (CDGSH iron sulfur domain 2)
- Crkl (Crk like proto-oncogene, adaptor protein)
- Ednra (endothelin receptor type A)
- Foxh1 (forkhead box H1)
- Hc (hemolytic complement)
- Hfm (hemifacial microsomia-associated locus)
- Hic1 (hypermethylated in cancer 1)
- Lama5 (laminin, alpha 5)
- Lmna (lamin A)
- Ncoa3 (nuclear receptor coactivator 3)
- Ndst1 (N-deacetylase/N-sulfotransferase (heparan glucosaminyl) 1)
- Pax6 (paired box 6)
- Prrx1 (paired related homeobox 1)
- Ptcra (pre T cell antigen receptor alpha)
- Tbx1 (T-box 1)
- Tcf15 (transcription factor 15)
- Tcof1 (treacle ribosome biogenesis factor 1)
- Twist2 (twist basic helix-loop-helix transcription factor 2)
- Twsg1 (twisted gastrulation BMP signaling modulator 1)
- Ufde
- Vng (van gogh)
